Structure: mushroom body gamma lobe slice 2
Species: Drosophila melanogaster
Database: Alliance of Genome Resources curated wild-type expression
Description: Second most proximal slice of the mushroom body gamma lobe.
Identifier: FBbt:00100274
Synonyms: gamma lobe 2; gamma-2; gamma2; gamma2 compartment; mushroom body gamma lobe segment 2
Parent terms: is a mushroom body gamma lobe slice

Genes expressed here (3):
- Oamb (Octopamine receptor in mushroom bodies): (adult stage, in situ reporter) PMID:25728694; (adult stage, in situ reporter) PMID:25548178; 1 more
- DAT (Dopamine transporter): (adult stage, in situ reporter) PMID:26627257
- ple (pale): (adult stage, in situ reporter) PMID:18395827
